Gene list: MutSalpha complex binding
Species: Homo sapiens
Database: Harmonizome dataset GO Molecular Function Annotations 2023
Description: Interacting selectively and non-covalently with the mismatch repair complex MutSalpha. (Gene Ontology, GO_0032407)
Link: http://amigo.geneontology.org/amigo/term/GO:0032407
Set type: molecular function
Association: gene-molecular function associations from curated gene annotations
Measurement: association by literature curation

Genes (7):
TREX1, MUTYH, MCM8, ATR, MCM9, PMS2, MLH1
